Organism: Drosophila melanogaster
Source: FlyEnrichr library GO Biological Process GeneRIF Predicted zscore
Set type: genes predicted for the term from their co-expression with genes already linked to it

Genes (54):
Ada2b, Ank2, app, ArfGAP1, CarT, Cbl, Cds, CG3632, chp, crb, cry, Culd, Dab, eys, Fbxl4, futsch, gcl, gl, Hcs, hiw, inaD, Ipk1, Ir68a, Lgr1, Lpin,
Lrrk, Mctp, Mob2, ninaC, norpA, Oamb, Pdfr, per, PGRP-LA, Pkn, Pph13, rdgB, retn, S6KL, sdt, Sik2, Stim, stmA, stops, stum, Syn, ths, trp, trpl, Usp8,
vri, wit, wnd, wrd

Gene set: regulation of histone H3-K9 acetylation (GO:2000615)
